# Intracranial Atherosclerosis

Organism: Homo sapiens
Source: DisGeNET, all sources
Class: Disease or Syndrome

Score below 0.1, mostly text-mined (12):
- RPSA (ribosomal protein SA)
- RNF213 (ring finger protein 213)
- ADD1 (adducin 1)
- APOE (apolipoprotein E)
- ACE (angiotensin I converting enzyme)
- IMPA1 (inositol monophosphatase 1)
- MTHFR (methylenetetrahydrofolate reductase)
- NOTCH3 (notch receptor 3)
- VEGFA (vascular endothelial growth factor A)
- BRAP (BRCA1 associated protein)
- ADIPOQ (adiponectin, C1Q and collagen domain containing)
- PCSK9 (proprotein convertase subtilisin/kexin type 9)

UMLS: C0751007
